Disease: nanophthalmia
Species: Homo sapiens
Database: GenCC gene-disease validity submissions
Identifier: MONDO:0005514

Genes (9):
- ALDH1A3 (aldehyde dehydrogenase 1 family member A3): supportive (autosomal dominant, Orphanet) PMID:23312594
- BEST1 (bestrophin 1): supportive (autosomal dominant, Orphanet) PMID:19375515
- CRB1 (crumbs cell polarity complex component 1): supportive (autosomal dominant, Orphanet) PMID:19375515
- MFRP (membrane frizzled-related protein): supportive (autosomal dominant, Orphanet) PMID:15976030
- OTX2 (orthodenticle homeobox 2): supportive (autosomal dominant, Orphanet) PMID:24033328
- PRSS56 (serine protease 56): supportive (autosomal dominant, Orphanet) PMID:21850159
- RAX (retina and anterior neural fold homeobox): supportive (autosomal dominant, Orphanet) PMID:24033328
- SOX2 (SRY-box transcription factor 2): supportive (autosomal dominant, Orphanet) PMID:24033328
- TMEM98 (transmembrane protein 98): supportive (autosomal dominant, Orphanet) PMID:24852644
